# thermoception

Organism: Macaca mulatta
Source: Gene Ontology annotations
Aspect: biological process
Evidence codes: IBA biological aspect of ancestor

The series of events required for an organism to receive a temperature stimulus, convert it to a molecular signal, and recognize and characterize the signal. Thermoception in larger animals is mainly done in the skin; mammals have at least two types of sensor, for detecting heat (temperatures above body temperature) and cold (temperatures below body temperature).

Genes annotated directly (2):
- TRPM8 (transient receptor potential cation channel subfamily M member 8): involved in, IBA
- TRPA1 (transient receptor potential cation channel subfamily A member 1): involved in, IBA

Further genes annotated to more specific terms (1):
GRIK2

Identifier: GO:0050955
Synonyms: thermoreception
Parent terms: is a sensory perception of temperature stimulus
Child terms with annotated genes: detection of temperature stimulus involved in thermoception (1); sensory perception of cold stimulus (1)
